mesothoracic leg posterior compartment
Drosophila melanogaster, FlyBase phenotype annotations (phenotypic class, or the anatomical structure affected)

The posterior compartment of the adult mesothoracic leg.

Identifier: FBbt:00111613
Parent terms: is a leg posterior compartment; part of mesothoracic leg

Genes whose perturbation gives this phenotype (2):
- Pcl (Polycomblike): Pcl<3> PMID:6813190; Pcl<1> PMID:6813190
- Ubx (Ultrabithorax): Ubx<80> PMID:28305286; Ubx<1> (somatic clone) PMID:6961417; Ubx<unspecified> (somatic clone) PMID:28305286
